Organism: Xenopus tropicalis
Source: Xenbase phenotype annotations

Genes whose perturbation gives this phenotype (3):
- ift80 (intraflagellar transport 80): CRISPR PMID:34548398
- ift172 (intraflagellar transport 172): CRISPR PMID:34548398
- ift70a (intraflagellar transport 70a): CRISPR PMID:34548398

Phenotype: decreased size of the cilium in the multiciliated cell
An abnormal reduction in the size of the cilium in the multiciliated cell.
Identifier: XPO:0133449
Synonyms: abnormally small cilium in multiciliated cell
